protein-lipid complex
Homo sapiens, Harmonizome dataset GO Cellular Component Annotations 2015

A macromolecular complex containing separate protein and lipid molecules. Separate in this context means not covalently bound to each other. (Gene Ontology, GO_0032994)

Link: http://amigo.geneontology.org/amigo/term/GO:0032994
Set type: cellular component

Genes (38):
- SORL1 (sortilin related receptor 1)
- APOA2 (apolipoprotein A2)
- APOA1 (apolipoprotein A1)
- CETP (cholesteryl ester transfer protein)
- GPIHBP1 (glycosylphosphatidylinositol anchored high density lipoprotein binding protein 1)
- HDLBP (high density lipoprotein binding protein)
- CLU (clusterin)
- HPR (haptoglobin-related protein)
- LCAT (lecithin-cholesterol acyltransferase)
- APOH (apolipoprotein H)
- APOC3 (apolipoprotein C3)
- APOC4 (apolipoprotein C4)
- APOF (apolipoprotein F)
- APOM (apolipoprotein M)
- LPL (lipoprotein lipase)
- LSR (lipolysis stimulated lipoprotein receptor)
- APOB (apolipoprotein B)
- PCYOX1 (prenylcysteine oxidase 1)
- APOBR (apolipoprotein B receptor)
- SAA1 (serum amyloid A1)
- SAA2 (serum amyloid A2)
- SELENOS (selenoprotein S)
- SAA4 (serum amyloid A4, constitutive)
- APOO (apolipoprotein O)
- PEX3 (peroxisomal biogenesis factor 3)
- ABCA1 (ATP binding cassette subfamily A member 1)
- PON1 (paraoxonase 1)
- APOC2 (apolipoprotein C2)
- APOA5 (apolipoprotein A5)
- APOC1 (apolipoprotein C1)
- PLA2G7 (phospholipase A2 group VII)
- BIN1 (bridging integrator 1)
- VLDLR (very low density lipoprotein receptor)
- APOL1 (apolipoprotein L1)
- APOE (apolipoprotein E)
- LIPC (lipase C, hepatic type)
- LDLR (low density lipoprotein receptor)
- MSR1 (macrophage scavenger receptor 1)
